# gga-miR-6552-5p

Organism: Gallus gallus
Source: miRDB v6.0
Method: targets predicted by MirTarget, scored from 50 to 100; a score above 80 is most likely real

Predicted targets, score 80 to 90 (48):
- ABCF2 (ATP binding cassette subfamily F member 2)
- ACADS (acyl-CoA dehydrogenase, C-2 to C-3 short chain)
- AJAP1 (adherens junctions associated protein 1)
- BEND6 (BEN domain containing 6)
- CATSPER4 (cation channel sperm associated 4)
- CLDND1 (claudin domain containing 1)
- CLSTN2 (calsyntenin 2)
- CMAS (cytidine monophosphate N-acetylneuraminic acid synthetase)
- CNRIP1 (cannabinoid receptor interacting protein 1)
- CNTD1 (cyclin N-terminal domain containing 1)
- CNTNAP4 (contactin associated protein 4)
- CUL5 (cullin 5)
- DMTF1 (cyclin D binding myb like transcription factor 1)
- DSP (desmoplakin)
- EEA1 (early endosome antigen 1)
- FAM117B (family with sequence similarity 117 member B)
- FBXO11 (F-box protein 11)
- GALK1 (galactokinase 1)
- GLE1 (GLE1 RNA export mediator)
- GNA14 (G protein subunit alpha 14)
- GON4L (gon-4 like)
- HAPLN1 (hyaluronan and proteoglycan link protein 1)
- INCENP (inner centromere protein)
- KCTD15 (potassium channel tetramerization domain containing 15)
- LCORL (ligand dependent nuclear receptor corepressor like)
- LOC423110 (USP6 N-terminal like)
- LYN (LYN proto-oncogene, Src family tyrosine kinase)
- MAGI3 (membrane associated guanylate kinase, WW and PDZ domain containing 3)
- MARF1 (meiosis regulator and mRNA stability factor 1)
- MYH9 (myosin, heavy chain 9, non-muscle)
- NF1 (neurofibromin 1)
- NSFL1C (NSFL1 cofactor)
- OPRL1 (opioid related nociceptin receptor 1)
- OSTF1 (osteoclast stimulating factor 1)
- P2RX5 (purinergic receptor P2X 5)
- POU6F2 (POU class 6 homeobox 2)
- RCN1 (reticulocalbin 1)
- RGS7 (regulator of G protein signaling 7)
- SBK3 (SH3 domain binding kinase family member 3)
- SLC25A36 (solute carrier family 25 member 36)
- ST13 (ST13 Hsp70 interacting protein)
- SVOPL (SVOP like)
- SYNPO2L (synaptopodin 2 like)
- TMEM161B (transmembrane protein 161B)
- TOR1AIP1 (torsin A interacting protein 1)
- WWTR1 (WW domain containing transcription regulator 1)
- XKR4 (XK related 4)
- YPEL2 (yippee like 2)

Predicted targets, score 90 to 100 (10):
- CPEB3 (cytoplasmic polyadenylation element binding protein 3)
- DLL4 (delta like canonical Notch ligand 4)
- HABP2 (hyaluronan binding protein 2)
- KDELR2 (KDEL endoplasmic reticulum protein retention receptor 2)
- KLRM2 (killer cell lectin like receptor M2)
- NR5A2 (nuclear receptor subfamily 5 group A member 2)
- SLC24A3 (solute carrier family 24 member 3)
- SS18 (SS18, nBAF chromatin remodeling complex subunit)
- TMEM50B (transmembrane protein 50B)
- ZDHHC17 (zinc finger DHHC-type containing 17)

Transcript models since retired from RefSeq, score 80 or more (46):
XM_004937722, XM_004937723, XM_004937725, XM_004937731, XM_004937987, XM_004940143, XM_004940500, XM_004940501, XM_004940502, XM_004940505, XM_004940506, XM_004940510, XM_015277074, XM_015279534, XM_015279559, XM_015280597, XM_015283946, XM_015284891, XM_015284892, XM_015284937, XM_015284938, XM_015284939, XM_015284940, XM_015284941, XM_015284942,
XM_015285719, XM_015286814, XM_015286816, XM_015288794, XM_015288799, XM_015288805, XM_015288813, XM_015288839, XM_015292470, XM_015294033, XM_015294526, XM_015294527, XM_015294530, XM_015295784, XM_015295785, XM_015295985, XM_015296439, XM_015297071, XM_015297072, XM_015299628, XM_415322
